Organism: Homo sapiens
Source: Enrichr library GO Biological Process 2026
Set type: genes annotated to a Gene Ontology biological process
Resource: http://www.geneontology.org/

Genes (13):
- PHKA1 (phosphorylase kinase regulatory subunit alpha 1)
- AGL (amylo-alpha-1,6-glucosidase and 4-alpha-glucanotransferase)
- PYGL (glycogen phosphorylase L)
- PGM1 (phosphoglucomutase 1)
- PHKG1 (phosphorylase kinase catalytic subunit gamma 1)
- GAA (alpha glucosidase)
- MGAM (maltase-glucoamylase)
- PHKG2 (phosphorylase kinase catalytic subunit gamma 2)
- STBD1 (starch binding domain 1)
- PYGM (glycogen phosphorylase, muscle associated)
- PYGB (glycogen phosphorylase B)
- PHKB (phosphorylase kinase regulatory subunit beta)
- AKR1E2 (aldo-keto reductase family 1 member E2)

Set: Glucan Catabolic Process (GO:0009251)
